# TG(16:0/22:2(13Z,16Z)/18:3(9Z,12Z,15Z))

Organism: Homo sapiens
Source: Harmonizome dataset HMDB Metabolites of Enzymes
Set type: metabolite
Association: protein-metabolite associations by manual literature curation
Measurement: association by literature curation

Genes (34):
APOA1, APOA4, APOA5, APOB, APOC3, APOE, CD36, CEL, CES1, CETP, CPT1A, CPT1B, CPT2, DGAT1, DGAT2, LIPA, LIPC, LIPE, LIPF, LIPG, LPL, MGLL, MOGAT1, MOGAT2, MOGAT3,
MTTP, P4HB, PLB1, PNLIP, PNLIPRP1, PNLIPRP2, PNPLA3, PNPLA4, SLC27A1

Link: http://www.hmdb.ca/metabolites/HMDB44410
